# nicotinate-nucleotide diphosphorylase (carboxylating) activity

Organism: Sus scrofa
Source: Gene Ontology annotations
Aspect: molecular function
Evidence codes: IBA biological aspect of ancestor; IEA electronic annotation; ISS sequence or structural similarity

Catalysis of the reaction: CO2 + diphosphate + nicotinate D-ribonucleotide = 5-phospho-alpha-D-ribose 1-diphosphate + 2 H+ + quinolinate.

Genes annotated directly (1):
- QPRT (quinolinate phosphoribosyltransferase): enables, IEA; ISS; IBA

Identifier: GO:0004514
Synonyms: nicotinate-nucleotide pyrophosphorylase (carboxylating) activity
Parent terms: is a pentosyltransferase activity
